Organism: Homo sapiens
Source: Enrichr library BioPlex 2017
Set type: proteins that physically interact with the named protein or belong to its complex
Resource: http://bioplex.hms.harvard.edu/

Genes (16):
CLK2, ARL6IP4, WSB2, NXF1, TRA2A, ELAVL2, NIFK, PNN, PRPF40A, TMEM184B, GSPT2, SARNP, SNIP1, RSRC1, LUC7L2, FARP2

Gene list: C17orf85
